Organism: Homo sapiens
Source: Rat Genome Database Pathway Ontology annotations
Evidence codes: EXP inferred from experiment

Genes annotated directly: EXP from PID (37):
- IL17F (interleukin 17F)
- IL12RB1 (interleukin 12 receptor subunit beta 1)
- CXCL9 (C-X-C motif chemokine ligand 9)
- IL12B (interleukin 12B)
- IL18 (interleukin 18)
- CCL2 (C-C motif chemokine ligand 2)
- STAT5A (signal transducer and activator of transcription 5A)
- SOCS3 (suppressor of cytokine signaling 3)
- IL24 (interleukin 24)
- STAT4 (signal transducer and activator of transcription 4)
- IL1B (interleukin 1 beta)
- RELA (RELA proto-oncogene, NF-kB subunit)
- MPO (myeloperoxidase)
- NFKB1 (nuclear factor kappa B subunit 1)
- ITGA3 (integrin subunit alpha 3)
- IFNG (interferon gamma)
- JAK2 (Janus kinase 2)
- IL6 (interleukin 6)
- IL18R1 (interleukin 18 receptor 1)
- CXCL1 (C-X-C motif chemokine ligand 1)
- NFKBIA (NFKB inhibitor alpha)
- IL23A (interleukin 23 subunit alpha)
- TYK2 (tyrosine kinase 2)
- NOS2 (nitric oxide synthase 2)
- IL17A (interleukin 17A)
- STAT1 (signal transducer and activator of transcription 1)
- CD3E (CD3 epsilon subunit of T-cell receptor complex)
- STAT3 (signal transducer and activator of transcription 3)
- CD4 (CD4 molecule)
- TNF (tumor necrosis factor)
- IL23R (interleukin 23 receptor)
- PIK3R1 (phosphoinositide-3-kinase regulatory subunit 1)
- IL18RAP (interleukin 18 receptor accessory protein)
- PIK3CA (phosphatidylinositol-4,5-bisphosphate 3-kinase catalytic subunit alpha)
- ALOX12B (arachidonate 12-lipoxygenase, 12R type)
- IL19 (interleukin 19)
- IL2 (interleukin 2)

Pathway: interleukin-23 signaling pathway
Interleukin-23, an interleukin-12 family member, is a heterodimeric, inflammatory cytokine important in T helper cell effector cytokine secretion and proliferation; it also stimulates angiogenesis.
Identifier: PW:0000915
Synonyms: Il-23 signaling pathway
Parent terms: is a interleukin-12 family mediated signaling pathway
